Organism: Drosophila melanogaster
Source: Gene Ontology annotations
Aspect: biological process
Evidence codes: IBA biological aspect of ancestor; NAS non-traceable author statement

Genes annotated directly (10):
- EMC1 (ER membrane protein complex subunit 1): involved in, NAS PMID:31263175; IBA
- EMC10 (ER membrane protein complex subunit 10): involved in, NAS PMID:31263175; IBA
- EMC2A (ER membrane protein complex subunit 2A): involved in, NAS PMID:31263175
- EMC2B (ER membrane protein complex subunit 2B): involved in, NAS PMID:31263175
- EMC3 (ER membrane protein complex subunit 3): involved in, NAS PMID:31263175
- EMC4 (ER membrane protein complex subunit 4): involved in, NAS PMID:31263175
- EMC5 (ER membrane protein complex subunit 5): involved in, NAS PMID:31263175
- EMC6 (ER membrane protein complex subunit 6): involved in, NAS PMID:31263175
- EMC7 (ER membrane protein complex subunit 7): involved in, NAS PMID:31263175
- EMC8-9 (ER membrane protein complex subunit 8/9): involved in, NAS PMID:31263175; IBA

Complexes and other annotated entities (2):
- Endoplasmic reticulum membrane complex, EMC2B variant: involved in, NAS PMID:31263175
- Endoplasmic reticulum membrane complex, EMC2A variant: involved in, NAS PMID:31263175

GO term: protein insertion into ER membrane by stop-transfer membrane-anchor sequence
A process of protein insertion into the endoplasmic reticulum (ER) membrane in which stop-transfer membrane-anchor sequences become an ER membrane spanning helix.
Identifier: GO:0045050
Synonyms: protein insertion into endoplasmic reticulum membrane by stop-transfer membrane-anchor sequence; protein insertion into ER membrane, stop-transfer membrane-anchor sequence mediated; protein-endoplasmic reticulum insertion by stop-transfer membrane-anchor sequence; protein-ER insertion by stop-transfer membrane-anchor sequence; stop-transfer membrane-anchor sequence mediated protein insertion into ER membrane
Parent terms: is a protein insertion into ER membrane
